Curated gene-disease associations, Comparative Toxicogenomics Database
Organism: Homo sapiens
Each line gives the genes, then the name.

ITPR1 (PMID 22986007) -> Spinocerebellar Ataxia 29
BEAN1 (OMIM 117210) -> Spinocerebellar Ataxia 31
PMPCA (OMIM 213200) -> Spinocerebellar Ataxia, Autosomal Recessive 2
TPP1 (OMIM 609270) -> Spinocerebellar Ataxia, Autosomal Recessive 7
SYNE1 (OMIM 610743) -> Spinocerebellar Ataxia, Autosomal Recessive 8
ATP2B3 (OMIM 302500) -> Spinocerebellar Ataxia, X-Linked 1
SIL1 (OMIM 248800) -> Spinocerebellar Degenerations
KCNC3 (OMIM 605259) -> Spinocerebellar ataxia 13
PRKCG (OMIM 605361) -> Spinocerebellar ataxia 14
KCND3 (OMIM 607346) -> Spinocerebellar ataxia 19
TMEM240 (OMIM 607454) -> Spinocerebellar ataxia 21
PDYN (OMIM 610245) -> Spinocerebellar ataxia 23
PNPT1 (OMIM 608703) -> Spinocerebellar ataxia 25
EEF2 (OMIM 609306) -> Spinocerebellar ataxia 26
FGF14 (PMID 26089778) -> Spinocerebellar ataxia 27
AFG3L2 (OMIM 610246) -> Spinocerebellar ataxia 28
ATXN8 (OMIM 608768); ATXN8OS (OMIM 608768) -> Spinocerebellar ataxia 8
SETX (OMIM 606002) -> Spinocerebellar ataxia, autosomal recessive 1
VPS13D (OMIM 607317) -> Spinocerebellar ataxia, autosomal recessive 4
ZNF592 (PMID 20531441) -> Spinocerebellar ataxia, autosomal recessive 5
TDP1 (OMIM 607250) -> Spinocerebellar ataxia, autosomal recessive, with axonal neuropathy
HRAS (PMID 26558449) -> Splenic Neoplasms
TP63 (PMID 16688749) -> Split-Hand-Foot Malformation 4
WNT10B (OMIM 225300) -> Split-Hand-Foot Malformation 6
DLX5 (OMIM 220600) -> Split-Hand-Foot Malformation With Sensorineural Hearing Loss
RUNX2 (PMID 20008919) -> Spondylarthritis
NKX3-2 (OMIM 613330) -> Spondylo-Megaepiphyseal-Metaphyseal Dysplasia
FLNB (PMID 14991055) -> Spondylocarpotarsal synostosis
SLC39A13 (OMIM 612350) -> Spondylocheirodysplasia, Ehlers-Danlos Syndrome-Like
ACP5 (PMID 21217752, 21217755) -> Spondyloenchondrodysplasia
ACAN (OMIM 612813) -> Spondyloepimetaphyseal Dysplasia, Aggrecan Type
MATN3 (OMIM 608728) -> Spondyloepimetaphyseal Dysplasia, Matrilin-3 Related
MMP13 (OMIM 602111) -> Spondyloepimetaphyseal Dysplasia, Missouri Type
BGN (OMIM 300106) -> Spondyloepimetaphyseal Dysplasia, X-Linked
NANS (OMIM 610442) -> Spondyloepimetaphyseal dysplasia, Genevieve type
ACAN (OMIM 608361) -> Spondyloepiphyseal Dysplasia, Kimberley Type
COL2A1 (OMIM 183900) -> Spondyloepiphyseal dysplasia, congenita
DDR2 (OMIM 271665) -> Spondylometaepiphyseal Dysplasia, Short Limb-Hand Type
PCYT1A (OMIM 608940) -> Spondylometaphyseal Dysplasia with Cone-Rod Dystrophy
TRPV4 (OMIM 184252) -> Spondylometaphyseal dysplasia, Kozlowski type
